# actin crosslink formation

Organism: Candida parapsilosis CDC317
Source: Gene Ontology annotations
Aspect: biological process
Evidence codes: IEA electronic annotation

The process in which two or more actin filaments are connected together by proteins that act as crosslinks between the filaments. The crosslinked filaments may be on the same or differing axes.

Genes annotated directly (1):
- SCP1 (Scp1p): acts upstream of or within, IEA

Identifier: GO:0051764
Synonyms: actin crosslinking; formation of actin crosslink
Parent terms: is a actin filament organization
